Organism: Mus musculus
Source: Gene Ontology annotations
Aspect: biological process
Evidence codes: IDA direct assay; ISO sequence orthology; ISS sequence or structural similarity

Genes annotated directly (3):
- Sirt2 (sirtuin 2): involved in, ISS; ISO
- Sirt3 (sirtuin 3): involved in, IDA PMID:26620563; ISS; ISO
- Sirt4 (sirtuin 4): involved in, IDA PMID:23746352

GO term: peptidyl-lysine deacetylation
The removal of an acetyl group from an acetylated lysine residue in a peptide or protein.
Identifier: GO:0034983
Parent terms: is a protein deacetylation; is a peptidyl-lysine modification
